Organism: Macaca mulatta
Source: Gene Ontology annotations
Aspect: biological process
Evidence codes: IEA electronic annotation

Genes annotated directly (2):
- RC3H1 (ring finger and CCCH-type domains 1): involved in, IEA
- FOXJ1 (forkhead box J1): involved in, IEA

GO term: negative regulation of germinal center formation
Any process that stops, prevents, or reduces the frequency, rate, or extent of germinal center formation.
Identifier: GO:0002635
Synonyms: down regulation of germinal center formation; down-regulation of germinal center formation; downregulation of germinal center formation
Parent terms: is a regulation of germinal center formation; is a negative regulation of adaptive immune response based on somatic recombination of immune receptors built from immunoglobulin superfamily domains; is a negative regulation of developmental process
Regulates: negatively regulates germinal center formation
